lysozyme activity
Xenopus tropicalis, Gene Ontology annotations

Catalysis of the hydrolysis of the beta-(1->4) linkages between N-acetylmuramic acid and N-acetyl-D-glucosamine residues in a peptidoglycan.

Identifier: GO:0003796
Synonyms: 1,4-N-acetylmuramidase activity; mucopeptide glucohydrolase activity; mucopeptide N-acetylmuramoylhydrolase activity; muramidase activity; N,O-diacetylmuramidase activity
Parent terms: is a hydrolase activity, hydrolyzing O-glycosyl compounds; is a peptidoglycan muralytic activity
Aspect: molecular function
Evidence codes: IBA biological aspect of ancestor; IEA electronic annotation

Genes annotated directly (2):
- LOC116407060: enables, IBA
- spaca5 (sperm acrosome associated 5): enables, IEA

Genes annotated directly: enables, IEA; IBA (7):
MGC89221, LOC100485630, lyz, spacal, LOC100493166, spaca5l.2, lyg2
